GO term: glutaminyl-tRNA synthase (glutamine-hydrolyzing) activity
Species: Canis lupus familiaris
Database: Gene Ontology annotations
Description: Catalysis of the reaction: L-glutamine + glutamyl-tRNA(Gln) + ATP = L-glutamate + glutaminyl-tRNA(Gln) + phosphate + ADP.
Identifier: GO:0050567
Parent terms: is a carbon-nitrogen ligase activity, with glutamine as amido-N-donor; is a catalytic activity, acting on a tRNA
Aspect: molecular function
Evidence codes: IBA biological aspect of ancestor; IEA electronic annotation

Genes annotated directly (3):
- GATB (glutamyl-tRNA amidotransferase subunit B): enables, IEA
- GATC (glutamyl-tRNA amidotransferase subunit C): enables, IEA
- QRSL1 (glutaminyl-tRNA amidotransferase subunit QRSL1): contributes to, IBA; IEA | enables, IEA
